Organism: Homo sapiens
Source: Harmonizome dataset COSMIC Cell Line Gene Mutation Profiles
Set type: cell line
Association: gene-cell line associations by mutation of gene in cell line
Measurement: gene mutation by data aggregation

Genes (419):
TMC1, CDC25A, GGT1, RERE, ISLR, SYNE2, RPL35, PCDHB1, ARIH1, FGFR4, POTEI, FGL2, ERV3-1, IGSF10, GOLGA8G, PLA1A, LMNB2, CES5A, AIG1, CDH4, OR6N2, ABCA2, IGFN1, PTPN12, SLC5A8,
ADCYAP1R1, USP11, SGCD, ZNF804B, ANKS4B, ANO3, CES3, SORCS1, PKD1L2, FEZ2, LOXHD1, NUP155, RPRD1A, SLC38A8, POLA1, TUBGCP6, XPOT, NISCH, OR4N4, SERPINB3, CLIC5, FAT3, RPE65, GARNL3, ATRNL1,
STC1, SERPINA11, GPHN, GCKR, BACH2, FAM43B, ITIH5, UPP1, HLA-B, GPRIN1, NHLRC1, SORBS3, CRTC1, HNRNPK, MMP2, USP20, IL1RAPL1, PCDHB18P, NR6A1, PCNT, ABCA4, SLC33A2, SCN3A, ABCG8, MDC1,
FMO6P, FIGN, MUC16, PIK3C2G, DNAH10, DEPDC1B, COL27A1, HNF1A, CHAF1B, LRRIQ1, UTRN, PNPLA1, CCDC80, MYO7A, CYP2A7, AKAP13, BICC1, TBR1, COL2A1, MIA3, MEF2A, GIMAP8, MAP2, PCDHGA11, USP19,
SLCO2A1, CFAP91, OPN4, VPS13C, DIRC1, FLNB, SRSF10, SPATA2L, PRDM16, PHKA2, CARD6, DISC1, NSMCE2, TET1, PCDH20, TRIM64C, FRMD4A, GMPPB, SLCO6A1, PCDHGB3, VAV3, HJURP, KCNH3, MTCL1, HSD3B2,
GLYR1, ABCA7, DHH, CNTNAP2, RYR2, TBC1D23, GRM7, FXYD5, TTN, CORO1A, PALLD, LIN54, ADGRG1, SI, POLRMT, MUC3B, PPP2R2B, KLRC2, MAPK6, PTPRF, TACC2, RASGRP3, EP400, TP53, WNK2,
PSG11, WAC, DLX3, HFM1, MYLK, TCF25, FBXO27, CFAP100, TMOD4, ASCC3, DENND1A, FAM120C, JMJD7, SNRPG, FAN1, ZFYVE27, JARID2, ESRRG, DBF4, ZNF558, YPEL3, ATG4C, OBSL1, KCNT2, PTPRN,
FERD3L, WDR3, MAP9, TFB2M, GTSF1, TRIO, SPEN, SCYL1, ANKRD18B, CD276, ATP10D, PCDH18, VMA21, BSN, FAT4, TTC16, KIF14, XPO7, PAPPA, FMNL3, RBM28, ADAMTS18, MTUS1, RNF213, CFAP46,
PDZD2, IMPG2, KIAA1671, XKR5, OR51I2, USP26, PLA2G5, CPXM2, RALGAPB, TBX21, GOLGA3, ZC3H6, ACTR3B, PHF3, HMGCR, ABI3BP, SLC15A4, CCDC159, ZFHX4, COMMD1, LRATD2, STAC, KCNA4, MUC3A, NUP160,
PDZRN4, TLK1, LINGO2, MARCHF9, RASSF9, SMOC2, L3MBTL4, COL18A1, SGCZ, KTI12, MACF1, GPBP1L1, PLCD1, ANKRD52, LRRK1, PLXNA3, DNHD1, GTF3C3, NEXMIF, RGS3, RTN3, MINDY4, FILIP1L, FBXO11, CECR2,
MTHFD1L, JMJD1C, FSHR, OR1L8, MTMR10, NBR1, NFKBIZ, ZNF420, AASS, PLXNB1, ZSCAN23, CUL9, ENPP5, RBP3, KRTAP5-2, SPHK2, ADAMTS12, INSRR, TJP1, CAD, KCNK9, ZBTB12, CEP152, H3C13, DACT2,
TRO, TXNDC8, NPY5R, LYG2, MCM9, ZFHX3, DYNC1I1, ZNF493, ATR, TIAM2, OR8H1, KMT2E, PTPRG, PRB1, TEKT2, ZNF648, WBP4, DPYD, PTTG1IP, U2SURP, PIGN, GJA1, ACSM2A, ABCB8, MDN1,
CDH15, IGSF21, KRT72, GPT, NKD2, PRKCSH, DIP2A, GABRA3, SYNJ2BP, OBSCN, GAN, RNASE7, CERS5, ZNF572, AP3B2, CDCA7L, ARHGAP28, DZIP3, MKNK1, NPR3, TTLL7, SIX3, RAPGEF2, FBP1, XIRP2,
LRRN4, EPHA3, GATAD1, BIRC6, GXYLT1, MCF2L2, ZNF184, DNAH6, SLC12A4, USP25, H3C1, ARL6IP6, SYNE1, INPP5B, BTNL2, ASPDH, ZSWIM8, DNMT3B, SLC36A4, LNP1, QARS, HEMGN, DMTF1, NGDN, ARAP1,
STAT4, HNF4G, POLR2K, GLB1L, PAX1, LCE1F, CDH22, ERCC6, GPHB5, MOGS, GTPBP4, KDM3B, ZNF281, VN2R1P, ARHGAP15, TOE1, MRGPRX3, SYT15, SULT1A2, ARIH2, NBAS, CD247, BRD8, PITX2, PCDHGA9,
CASP12, GAK, OGFR, BSDC1, POMT1, FSD1, CCP110, PKD1L1, CLEC7A, ADH6, DRC11, GNA13, CYP11B2, EPHX2, GBP2, MAMDC2, RNF207, ANK2, SPTA1, DSEL, MEGF9, SLCO1B3, TTLL13, B4GALNT3, CHRNA9,
PARP12, EFCAB5, ADAMTSL2, ZNF292, KIR3DL2, PRRC2C, SLC44A4, CLSTN2, GRHL3, DKK3, IRS1, GNB2, HYDIN, LHX8, CCDC116, MIR7-3HG, PALM, JMJD7-PLA2G4B, APBA2

Set: FLO-1
Esophageal adenocarcinoma cell line. (BRENDA Tissue and Enzyme Source Ontology, BTO_0003641)
